zoledronic acid
Homo sapiens, DrugCentral

Targets (11):
- MMP8 (matrix metallopeptidase 8): pIC50 4.75; enzyme
- MMP14 (matrix metallopeptidase 14): pIC50 4.9; enzyme
- MMP9 (matrix metallopeptidase 9): pIC50 4.28; enzyme
- CA9 (carbonic anhydrase 9): pIC50 5.27; enzyme
- FDPS (farnesyl diphosphate synthase): inhibitor; mechanism of action; pKi 10.15; enzyme
- CA14 (carbonic anhydrase 14): pIC50 7.04; enzyme
- CA2 (carbonic anhydrase 2): pIC50 7.21; enzyme
- CA12 (carbonic anhydrase 12): pIC50 6.5; enzyme
- GGPS1 (geranylgeranyl diphosphate synthase 1): pKi 5.57; enzyme
- MMP2 (matrix metallopeptidase 2): pIC50 5.15; enzyme
- BTN3A1 (butyrophilin subfamily 3 member A1): pEC50 6.31; unclassified
